Organism: Homo sapiens
Source: Enrichr library PhenGenI Association 2021
Set type: genes mapped to variants associated with a trait
Resource: https://www.ncbi.nlm.nih.gov/gap/phegeni

Genes (131):
- ABCC4 (ATP binding cassette subfamily C member 4 (PEL blood group))
- ABCG2 (ATP binding cassette subfamily G member 2 (JR blood group))
- ADCY8 (adenylate cyclase 8)
- ADGRF3 (adhesion G protein-coupled receptor F3)
- ANKRD7 (ankyrin repeat domain 7)
- ANKS1A (ankyrin repeat and sterile alpha motif domain containing 1A)
- ANXA4 (annexin A4)
- ATXN2 (ataxin 2)
- BABAM1 (BRISC and BRCA1 A complex member 1)
- BATF3 (basic leucine zipper ATF-like transcription factor 3)
- BRAP (BRCA1 associated protein)
- BRCA2 (BRCA2 DNA repair associated)
- C8orf34 (chromosome 8 open reading frame 34)
- CAMK2D (calcium/calmodulin dependent protein kinase II delta)
- CARS2 (cysteinyl-tRNA synthetase 2, mitochondrial)
- CDC14A (cell division cycle 14A)
- CDH8 (cadherin 8)
- CDH9 (cadherin 9)
- CDKN2A-AS1 (CDKN2A antisense RNA 1)
- CDKN2B-AS1 (CDKN2B and CDKN2A antisense cis and trans regulatory RNA 1)
- CFAP77 (cilia and flagella associated protein 77)
- CHCHD2P7 (coiled-coil-helix-coiled-coil-helix domain containing 2 pseudogene 7)
- CISD1P1 (CDGSH iron sulfur domain 1 pseudogene 1)
- CLIC4P1 (CLIC4 pseudogene 1)
- CLK3P1 (CDC like kinase 3 pseudogene 1)
- CMKLR1 (chemerin chemokine-like receptor 1)
- COBL (cordon-bleu WH2 repeat protein)
- CPS1-IT1 (CPS1 intronic transcript 1)
- CPVL (carboxypeptidase vitellogenic like)
- DCBLD1 (discoidin, CUB and LCCL domain containing 1)
- DLST (dihydrolipoamide S-succinyltransferase)
- DMD (dystrophin)
- DMP1 (dentin matrix acidic phosphoprotein 1)
- DSCAM (DS cell adhesion molecule)
- EIF4E2 (eukaryotic translation initiation factor 4E family member 2)
- ENO1P1 (enolase 1 pseudogene 1)
- ERVFRD-3 (endogenous retrovirus group FRD member 3)
- ETS2 (ETS proto-oncogene 2, transcription factor)
- FGFR2 (fibroblast growth factor receptor 2)
- FIGN (fidgetin, microtubule severing factor)
- FRY (FRY microtubule binding protein)
- FXNP1 (frataxin pseudogene 1)
- GAPDHP16 (glyceraldehyde-3-phosphate dehydrogenase pseudogene 16)
- GARIN4 (golgi associated RAB2 interactor family member 4)
- GBA1LP (glucosylceramidase beta 1 like, pseudogene)
- GLRX3P1 (glutaredoxin 3 pseudogene 1)
- GTF3AP6 (general transcription factor IIIA pseudogene 6)
- HADHB (hydroxyacyl-CoA dehydrogenase trifunctional multienzyme complex subunit beta)
- HNF1B (HNF1 homeobox B)
- HNRNPCP9 (heterogeneous nuclear ribonucleoprotein C pseudogene 9)
- KANK2 (KN motif and ankyrin repeat domains 2)
- KCNH1 (potassium voltage-gated channel subfamily H member 1)
- KMT5B (lysine methyltransferase 5B)
- KRT8 (keratin 8)
- LAMA1 (laminin subunit alpha 1)
- LGALS8 (galectin 8)
- LHFPL4 (LHFPL tetraspan subfamily member 4)
- LINC00114 (long independently transcribed non-coding RNA 114)
- LINC00290 (long independently transcribed non-coding RNA 290)
- LINC00379 (long independently transcribed non-coding RNA 379)
- LINC00380 (long independently transcribed non-coding RNA 380)
- LINC00471 (long independently transcribed non-coding RNA 471)
- LOC102724766
- LOC401478 (uncharacterized LOC401478)
- LOC90768
- MAP3K1 (mitogen-activated protein kinase kinase kinase 1)
- MAP7 (microtubule associated protein 7)
- MAPRE1P1 (MAPRE1 pseudogene 1)
- MECOM (MDS1 and EVI1 complex locus)
- MIER2 (MIER family member 2)
- MIR3164 (microRNA 3164)
- MIR4693 (microRNA 4693)
- MIR6808 (microRNA 6808)
- MSNP1 (moesin pseudogene 1)
- MTND1P36 (MT-ND1 pseudogene 36)
- MTX1 (metaxin 1)
- MXRA8 (matrix remodeling associated 8)
- MYEOV (myeloma overexpressed)
- NALCN (sodium leak channel, non-selective)
- NCOA2 (nuclear receptor coactivator 2)
- NEK10 (NIMA related kinase 10)
- NLRP1 (NLR family pyrin domain containing 1)
- NPIPA7 (nuclear pore complex interacting protein family member A7)
- NPY (neuropeptide Y)
- NR1H4 (nuclear receptor subfamily 1 group H member 4)
- NRXN3 (neurexin 3)
- NTRK2 (neurotrophic receptor tyrosine kinase 2)
- NUCLEOLIN (nucleolin multifunctional protein)
- OSR1 (odd-skipped related transcription factor 1)
- PALS2 (protein associated with LIN7 2, MAGUK p55 family member)
- PDE4D (phosphodiesterase 4D)
- PES1P1 (pescadillo ribosomal biogenesis factor 1 pseudogene 1)
- PIEZO2 (piezo type mechanosensitive ion channel component 2)
- PLCB1 (phospholipase C beta 1)
- POLR2CP1 (RNA polymerase II subunit C pseudogene 1)
- PON1 (paraoxonase 1)
- RAD51B (RAD51 paralog B)
- RALY (RALY heterogeneous nuclear ribonucleoprotein)
- RAP1BP3 (RAP1B pseudogene 3)
- RORB (RAR related orphan receptor B)
- RPL17P25 (ribosomal protein L17 pseudogene 25)
- RPL21P43 (ribosomal protein L21 pseudogene 43)
- RPL26P19 (ribosomal protein L26 pseudogene 19)
- RPL39P23 (ribosomal protein L39 pseudogene 23)
- RPL7P61 (ribosomal protein L7 pseudogene 61)
- RPS27P10 (ribosomal protein S27 pseudogene 10)
- RPS2P1 (ribosomal protein S2 pseudogene 1)
- RPS2P27 (ribosomal protein S2 pseudogene 27)
- SAXO1 (stabilizer of axonemal microtubules 1)
- SERBP1 (SERPINE1 mRNA binding protein 1)
- SH2B3 (SH2B adaptor protein 3)
- SLC17A8 (solute carrier family 17 member 8)
- SLC35D2 (solute carrier family 35 member D2)
- SMNP (survival of motor neuron 1, telomeric pseudogene)
- SNORD82 (small nucleolar RNA, C/D box 82)
- SPC24 (SPC24 component of NDC80 kinetochore complex)
- SPMAP2 (sperm microtubule associated protein 2)
- SSPN (sarcospan)
- SUMO2P2 (SUMO2 pseudogene 2)
- SYNE3 (spectrin repeat containing nuclear envelope family member 3)
- TENT5A (terminal nucleotidyltransferase 5A)
- TERT (telomerase reverse transcriptase)
- THSD7B (thrombospondin type 1 domain containing 7B)
- TRIL (TLR4 interactor with leucine rich repeats)
- VAV3 (vav guanine nucleotide exchange factor 3)
- VTI1A (vesicle transport through interaction with t-SNAREs 1A)
- WSCD1 (WSC domain sialate O sulfotransferase 1)
- XPOTP1 (exportin for tRNA pseudogene 1)
- XXYLT1 (xyloside xylosyltransferase 1)
- XYLT1 (xylosyltransferase 1)
- ZBTB8OSP2 (zinc finger and BTB domain containing 8 opposite strand pseudogene 2)

Gene list: Carcinoma, Non-Small-Cell Lung
